# negative regulation of cytoplasmic translational elongation

Organism: Mus musculus
Source: Gene Ontology annotations
Aspect: biological process
Evidence codes: IDA direct assay; ISO sequence orthology; ISS sequence or structural similarity

Any process that stops, prevents or reduces the frequency, rate or extent of cytoplasmic translational elongation.

Genes annotated directly (2):
- Cpeb3 (cytoplasmic polyadenylation element binding protein 3): involved in, IDA PMID:22157746
- Cpeb2 (cytoplasmic polyadenylation element binding protein 2): involved in, ISS; ISO

Identifier: GO:1900248
Synonyms: down regulation of cytoplasmic translational elongation; down-regulation of cytoplasmic translational elongation; downregulation of cytoplasmic translational elongation
Parent terms: is a negative regulation of translational elongation; is a regulation of cytoplasmic translational elongation; is a negative regulation of cytoplasmic translation
Regulates: negatively regulates cytoplasmic translational elongation
